Organism: Homo sapiens
Source: Enrichr library Rummagene signatures
Set type: gene sets mined from supplementary tables of open-access papers
Resource: https://rummagene.com/

Labelled down (413):
ART3, ODC1, PAK1, FSTL3, SPP1, RASGRP1, PRF1, KIR3DL1, CYP1B1, RPLP0, HMGN3, ABCB1, PPWD1, SLC12A2, CNN1, DSC2, CA14, VCAM1, CHD2, FLNC, RPL13, SOCS3, ARL4A, MS4A1, RPS11,
ACTB, DRAP1, SYTL2, UGCG, BCL3, ANKRD13A, IRX3, CXCL10, CYSLTR1, QRFPR, CD109, PEA15, PTDSS1, PEBP4, FADS3, ADH1B, PLP2, ZMYM6, MNDA, ATP1B3, KIR2DS4, CLIC1, SLC41A1, MCTP1, MSN,
KIR3DP1, ADH1A, BATF2, C3, MYBL1, C7, GFPT2, B4GALT6, YWHAQ, SP110, MPDU1, RBM4, TSPYL2, TBX5, S100A8, VAT1L, CD274, PTP4A3, NKG7, KIR2DS2, CIRBP, HCAR3, KIR2DL3, P2RX5, IFNG,
XIRP1, VPS13B, UBE2J1, DROSHA, TRAPPC3, APOL1, SELE, OSMR, KCNJ5, ZRANB2, DCBLD2, AASS, KLRB1, FCRL5, TMEM176A, KLRC1, VAMP1, ASB11, METTL3, TNFRSF12A, CAPRIN2, FERMT3, RAB29, NAMPT, SSR3,
ZNF207, SLCO2A1, LRRC10, PLA2G2A, SAMD9L, NME1, MX1, ATAD2B, DLG1, GPRASP1, RDH10, KIR2DL4, ZNF711, ALG13, ZMYM2, KIAA0040, MDM4, CADM2, HAUS1, ANXA5, PRICKLE1, RSRP1, RPS17, ENO1, E2F8,
SNRPB, CRLS1, HEY2, EI24, TAP1, SERPINA3, TNFSF10, GBP2, MTPN, OXA1L, XRCC4, IFIT2, PRMT2, ADH1C, TRAF5, SERPINE1, IDO1, TMEFF2, CEMIP2, FNBP4, FCER1G, NIPA2, ASB12, MX2, SLCO1C1,
KLRD1, TGFBR3, S100A11, ETS2, C1R, DNAJA4, XIRP2, CDH13, KRT8, DTX3L, METTL17, LY96, STRADB, SLFN5, B4GALNT3, MTHFD2, IFI30, USP12, SLTM, ENPP4, LUC7L, KIR2DL5A, TNC, LAX1, IL33,
RPS26, RAB6A, PTCH1, ZYX, RPS2, RORA, PER3, LMCD1, FADS1, RPLP0P6, PTPN1, RAB6C, CYB5A, SLC7A1, FGF18, STAT3, ATM, PDGFD, MT1X, BCL6, CEP78, MYOF, LAPTM5, MID1IP1, OFD1,
RBM26, KY, TRIM8, PSMB9, FN1, NRIP1, KIR3DL2, RARRES1, CD68, HLA-DMA, CYBB, TUBB, SLC38A1, KIR2DS3, KIR2DL5B, SLC33A1, DRAM1, XAF1, APOL6, CACNA1C, RCN1, FCRL3, HNRNPH1, KIR3DS1, CILK1,
NUDT4, GZMH, CRIM1, FHL1, EEIG2, GBP3, PRKACB, STAT1, FAM13B, CXCL11, OGT, CCR1, MAP1A, LDHA, IFI44L, TUBA1C, IGSF6, RSAD2, ACTG1, TRIB1, TAP2, FOSL2, KLHL41, LPCAT4, RANBP2,
CTNND2, CKAP2, PLA1A, UBASH3A, NOG, POF1B, POPDC3, ICAM1, JCHAIN, CD14, TIMP1, SV2B, APOBEC2, TRIM55, SERPING1, ILRUN, MSANTD2, KIR2DS5, CD44, HSPB1, DEDD, ATR, RBM3, SLC38A2, RAB6D,
KBTBD12, CENPK, LYN, TLR4, HCAR2, SECTM1, SLC1A4, CCL2, DEPP1, SFPQ, GSTM4, IL6, CENATAC, CEBPD, AMER1, ITGA5, MSH2, FCGR3A, MTIF2, SRSF11, PCGF6, CCL8, ABHD5, DGKE, WARS1,
TRIM50, OTUD1, CALU, SERPINB1, PTPN4, LRRC59, NFKBIZ, PARP9, NR1D2, GBP1, ELL2, IFITM3, CREBZF, A2M, PPM1K, MYH9, CALCRL, IRF1, L3MBTL4, TTC14, MAP2K3, IFT80, TUBA4A, TLR3, ANKRD2,
FCGR2A, APOL2, RRAD, KIR2DL1, GFPT1, KIR2DS1, CIART, THBS1, CCNG1, ABCG1, SEMA4B, CD163, IFITM1, PARP14, ARGLU1, KIR3DL3, ATP1A1, CLIC4, ANXA3, SLCO5A1, TUBB4B, ELOVL7, GALNT17, TGFBR2, MCEMP1,
TRDN, MYH6, LNPK, SLPI, FCGR3B, SLC71A2, ACKR4, KCNIP2, PYHIN1, ADGRG1, HNRNPA2B1, CSF1, CYSLTR2, GZMB, EIF3F, ABAT, PLSCR1, PSMB6, TM2D1, RELN, RBPMS2, NLGN1, KIR2DP1, TNFAIP6, RALGAPA1,
SCRN1, HGF, PLEKHA7, ZFX, ZMAT1, NEB, PNISR, KIR2DL2, MT2A, FHIP1A, HSPB7, FUBP1, CASQ1, TFRC, TFPI, NPHP3, TASOR2, MSR1, ADM, NFATC2IP, PITPNM2, KLRC4, TMEM245, TUBB6, F13A1,
CANX, ELOVL2, RPS26P11, EIF4B, BMPR1B, PHACTR1, RIPK2, GSTM3, LUC7L3, IFIT3, LEF1, UPF3B, PRP4K

Gene set: PMC8767007-Table 2.XLSX-CVD CKD ALL UD-DOWN ALL CVD
Study: PMC8767007
